Organism: Homo sapiens
Source: ChEA3 tissue library, retina
Content: genes co-expressed with the factor in samples of this tissue

Co-expressed genes (300):
FBLN5, C1QTNF5, CLIC6, SMIM43, FCGRT, UPK3B, CADM4, COL8A2, CRELD1, PLAC9, LGALS3BP, HSPB3, IL21, PLD3, ADAMTSL4, KLHDC7A, MAN1C1, MFAP2, ASAP3, PDPN, TRPV4, PLTP, SIL1, PODNL1, COL9A2,
TMEM191A, ARSA, TMEM132A, FBLN2, CST3, CLDN19, HAND2, RNF128, NAGLU, TMEM72, RCN3, BNC1, AQP1, CHID1, CPVL, NOG, AL513122.2, SLC30A10, COL18A1, FTLP14, EMID1, BMP4, CDH3, FZD8, GAS2L1P2,
GLB1, ELN, DIPK1A, CA9, CPXM2, TSPAN10, TSPAN15, SHISA5, CARNS1, TNNC1, DOK7, SLC7A8, NPC2, CNPY3, DPP7, RDH5, CYB5D2, SPNS2, ODAM, ABCC5, ROR2, ACOX2, TPD52L1, PLBD1, CRISPLD1,
EMC10, TMEM151A, SHC2, FUCA1, SFRP5, SEMA3B, PRSS33, FYB2, SSR4, LHFPL6, SLC2A1, ASPG, GAS2L1P1, LGMN, LRPAP1, HEXA, CTSV, DUSP15, ACP2, MMP11, HSD17B2, PPP1R14A, TMEM235, ASB12, SELENOM,
PIGS, IDUA, CHPF, ATRAID, FOLR1, SLC2A10, PPIB, CCNO, BCAM, APLP1, IGFALS, BIRC7, GLMP, LHX2, SULF1, GSX2, MYRF, SMOC2, LCN12, PTGDS, B4GALT7, GEM, PMEL, LRRN2, LRCOL1,
SLC26A7, SDF2L1, SLC6A20, MDFI, AC004980.8, TPRN, ANGPTL2, RP11-644F5.10, PLK5, KLK11, CYP27A1, PPFIBP2, NMB, KIF26B, C22orf31, FAM174B, P3H1, TMEM98, TMEM117, SPNS3, AC005682.6, ADAMTS7, SLC45A2, DVL3, IFTAP,
ART5, NECTIN2, TMEM35B, KCTD11, SELENBP1, P3H3, SLC2A12, PLXNB3, CHADL, NUCB1, TMEM139, LAYN, AC007325.2, PDGFRB, G6PC3, TRIM47, IL17RD, PRDX4, NHERF1, H6PD, DNAJB11, IL17RE, SFTPD, MFRP, TRPC4,
PRR5, SCARB1, GXYLT2, IDH2, PIGT, SNRPGP3, FKBP2, GAA, PRDM16, ADPGK, PARD3B, CDO1, SUMF2, ITPKB, TIMP3, PTK2B, PF4V1, MMP15, SLC38A10, NPAS1, GBGT1, DHRS3, MAN2B1, GLB1L, DAAM2,
SLC16A14, SLC6A13, ECRG4, HBZP1, BMP7, RFTN1, BSG, C17orf107, SCG5, TMEM125, TCF7L1, AMIGO3, THA1P, REEP5, C1R, ERF, FAM234A, SLC18A3, CD320, GPRC5C, STRIP2, HSDL2, CNPY2, VGLL4, PLCD1,
LEFTY2, CDH1, ZMYND15, TRAV8-3, FEZ2, TMEM191B, ANAPC2, PRODH, TSKU, RPSAP44, TXNDC11, KLHL30, CD276, STIM1, RP11-3K24.1, LIPE, CENPVL3, GBA1, GPAA1, BMP6, LRRC1, SLC7A4, KLF17P2, TMEM205, PLCE1,
SPARC, MAN1B1, KLHDC10, PIP5K1C, EMILIN3, TMEM51, MAGED1, TMEM59, PLXNB1, NEU1, TMEM255A, RPL39P40, TM7SF3, RPRM, OR51E2, CBX3P7, DOK4, AGA, SERPINF1, LMAN2, SLC29A4, SLC22A31, TEKT5, CCNP, CLEC19A,
ISOC2, BMF, TENT5C, SSH3, TYR, KLHL31, RGS14, ABHD14B, OBSCN, CPZ, PLOD1, COLEC12, CYTL1, ABHD4, TMED9, SLC35G1, SPATA19, RENBP, LOXL4, NAGA, SNAP23, BAIAP2L2, ARHGEF3, FLT3, LINC02572

Transcription factor: CDX1 (caudal type homeobox 1)
